microRNA set: ATP8B2
Species: Homo sapiens
Database: miEAA, NPInter mature

microRNAs (51):
hsa-miR-146b-3p, hsa-miR-3145-3p, hsa-miR-3194-5p, hsa-miR-891b, hsa-miR-4305, hsa-miR-9-3p, hsa-miR-369-3p, hsa-miR-409-3p, hsa-miR-3065-3p, hsa-miR-208b-3p, hsa-miR-1470, hsa-miR-495-3p, hsa-miR-597-5p, hsa-miR-4267, hsa-miR-374a-3p, hsa-miR-579-3p, hsa-miR-7-2-3p, hsa-miR-15b-3p, hsa-miR-1324, hsa-miR-374b-3p, hsa-miR-548f-3p, hsa-miR-548c-3p, hsa-miR-331-3p, hsa-miR-599, hsa-miR-7-1-3p,
hsa-miR-943, hsa-miR-665, hsa-miR-568, hsa-miR-551b-3p, hsa-miR-203a-3p, hsa-miR-1238-3p, hsa-miR-592, hsa-miR-889-3p, hsa-miR-589-3p, hsa-miR-4326, hsa-miR-548g-3p, hsa-miR-656-3p, hsa-miR-1229-3p, hsa-miR-576-3p, hsa-miR-877-3p, hsa-miR-410-3p, hsa-miR-1183, hsa-miR-670-3p, hsa-miR-3163, hsa-miR-146a-3p, hsa-miR-4270, hsa-miR-944, hsa-miR-3148, hsa-miR-4287, hsa-miR-2054,
hsa-miR-33a-3p
